Organism: Homo sapiens
Source: Harmonizome dataset GeneRIF Biological Term Annotations
Set type: biological term
Association: gene-biological term associations from literature-supported statements describing functions of genes
Measurement: association by literature curation

Genes (8):
- ABCC11 (ATP binding cassette subfamily C member 11)
- APOE (apolipoprotein E)
- COMT (catechol-O-methyltransferase)
- FMO3 (flavin containing dimethylaniline monoxygenase 3)
- LRRK2 (leucine rich repeat kinase 2)
- OR3A1 (olfactory receptor family 3 subfamily A member 1)
- OR7D4 (olfactory receptor family 7 subfamily D member 4)
- PINK1 (PTEN induced kinase 1)

Gene set: odor
